Organism: Homo sapiens
Source: miEAA, GO Annotations indirect mature

microRNAs (4):
hsa-miR-126-3p, hsa-miR-1-3p, hsa-miR-335-5p, hsa-miR-484

microRNA set: regulation of microvillus length (GO:0032532)
